# Cytoskeleton: centrosome: kinase

Organism: Caenorhabditis elegans
Source: WormCat

Genes (2):
- air-1 (Aurora kinase)
- zyg-1 (putative serine/threonine-protein kinase zyg-1)
